Therapeutic Target Database, successful target

Drugs by highest clinical status
Approved: Clodronate (inhibitor)
Investigative: Di-Stearoyl-3-Sn-Phosphatidylcholine (inhibitor); bongkrek acid (inhibitor); Cardiolipin (inhibitor); Carboxyatractyloside (inhibitor)

Function: Catalyzes the exchange of cytoplasmic ADP with mitochondrial ATP across the mitochondrial inner membrane.
Class: Mitochondrial carrier
Synonyms: Solute carrier family 25 member 4; SLC25A4; ANT1; ANT 1; ADP/ATP translocase 1; ADP,ATP carrier protein, heart/skeletal muscle isoform T1; ADP,ATP carrier protein 1
Gene: SLC25A4
Target: Adenine nucleotide translocator 1 (SLC25A4)
